Organism: Homo sapiens
Source: Rat Genome Database disease ontology annotations
Evidence codes: IAGP association of genotype and phenotype

Genes annotated directly (1):
- TAS2R38 (taste 2 receptor member 38): IAGP from ClinVar; IAGP from OMIM

Disease: Thiourea Tasting
Identifier: DOID:9004935
Parent terms: is a Taste Disorders
